Organism: Mus musculus
Source: Gene Ontology annotations
Aspect: biological process
Evidence codes: IEA electronic annotation; ISO sequence orthology; ISS sequence or structural similarity

Genes annotated directly (1):
- Tmed10 (transmembrane p24 trafficking protein 10): involved in, ISS; IEA; ISO

GO term: protein localization to ERGIC
A process in which a protein is transported to, or maintained in, a location within the endoplasmic reticulum-Golgi intermediate compartment (ERGIC).
Identifier: GO:0106272
Parent terms: is a protein localization to Golgi apparatus
